Organism: Homo sapiens
Source: PathWhiz, Enrichment Map gene sets

Genes (18):
ABAT ACACA ACADM ACAT1 ACSS1 ACSS3 ALDH6A1 BCKDHA BCKDHB DBT DLD ECHS1 HIBCH LDHAL6B MCEE MLYCD PCCA PCCB

Pathway: Methylmalonic Aciduria Due to Cobalamin-Related Disorders
Identifier: PW000208
